Agenesis of cerebellar vermis
Homo sapiens, Human Phenotype Ontology gene annotations

Congenital absence of the vermis of cerebellum.

Identifier: HP:0002335
Synonyms: Cerebellar vermis aplasia; Vermian agenesis
Parent terms: is a Aplasia/Hypoplasia of the cerebellar vermis

Genes with this phenotype in their diseases (19):
- ALX4 (ALX homeobox 4): frontonasal dysplasia with alopecia and genital anomaly (OMIM:613451, 1/2); Frontonasal dysplasia-alopecia-genital anomalies syndrome (ORPHA:228390, frequent)
- B4GAT1 (beta-1,4-glucuronyltransferase 1): muscular dystrophy-dystroglycanopathy (congenital with brain and eye anomalies), type A13 (OMIM:615287, 1/4)
- CEP290 (centrosomal protein 290): Meckel syndrome 4 (OMIM:611134); Joubert syndrome 5 (OMIM:610188)
- COG8 (component of oligomeric golgi complex 8): COG8-congenital disorder of glycosylation (OMIM:611182, 1/1)
- DHRS3 (dehydrogenase/reductase 3): craniosynostosis-scoliosis syndrome (OMIM:621499, 1/2)
- FKRP (fukutin related protein): muscular dystrophy-dystroglycanopathy (congenital with brain and eye anomalies), type A5 (OMIM:613153, 1/1)
- INPP5E (inositol polyphosphate-5-phosphatase E): Joubert syndrome 1 (OMIM:213300)
- KIF14 (kinesin family member 14): lethal fetal cerebrorenogenitourinary agenesis/hypoplasia syndrome (OMIM:616258, 1/2)
- KPNA3 (karyopherin subunit alpha 3): spastic paraplegia 88, autosomal dominant (OMIM:620106, 1/7)
- MEF2C (myocyte enhancer factor 2C): 5q14.3 microdeletion syndrome (ORPHA:228384, occasional)
- MVK (mevalonate kinase): mevalonic aciduria (OMIM:610377)
- PDE6D (phosphodiesterase 6D): Joubert syndrome 22 (OMIM:615665, 1/1)
- PTF1A (pancreas associated transcription factor 1a): permanent neonatal diabetes mellitus-pancreatic and cerebellar agenesis syndrome (OMIM:609069, 1/1)
- RNU4ATAC (RNA, U4atac small nuclear): microcephalic osteodysplastic primordial dwarfism type I (OMIM:210710)
- TCTN3 (tectonic family member 3): Joubert syndrome 18 (OMIM:614815, 2/8)
- TFAP2A (transcription factor AP-2 alpha): branchiooculofacial syndrome (OMIM:113620)
- TMEM216 (transmembrane protein 216): Joubert syndrome 2 (OMIM:608091)
- TMEM237 (transmembrane protein 237): Joubert syndrome 14 (OMIM:614424, 3/19)
- ZEB2 (zinc finger E-box binding homeobox 2): Mowat-Wilson syndrome due to monosomy 2q22 (ORPHA:261537, very rare); Mowat-Wilson syndrome due to a ZEB2 point mutation (ORPHA:261552, very rare)
